Organism: Homo sapiens
Source: Probes & Drugs

Targets (5):
- RORC (RAR related orphan receptor C): biochemical pActivity 5.2
- FTL (ferritin light chain): biochemical pActivity 4.45
- PTPN11 (protein tyrosine phosphatase non-receptor type 11): biochemical pActivity 6.55
- ALDH1A1 (aldehyde dehydrogenase 1 family member A1): biochemical pActivity 4.4
- FBXO3 (F-box protein 3): biochemical pActivity 4.75

Compound: WAY-629234
